Organism: Mus musculus (genes given as human orthologs)
Source: Harmonizome dataset Allen Brain Atlas Adult Mouse Brain Tissue Gene Expression Profiles
Set type: tissue
Association: gene-tissue associations by differential expression of gene across tissues
Measurement: gene expression by in situ hybridization

High expression (1304):
LY75, HES2, CCDC47, BACE2, ATP6V0B, MRPL10, PGP, LMLN, EIF5, FANCA, SCAMP3, ATG14, ZBTB40, HS6ST1, IRF9, E4F1, LIPE, AAAS, LTO1, SLC12A8, VNN1, MAP4K4, HMGA1, ARHGEF10L, LIPT2,
SEMA4A, STXBP1, KCNA7, RFT1, FGF20, TCP11L1, CDC42BPB, PRPF8, NRF1, SLC38A2, CTH, DNMT3A, IKZF1, RTN2, DOP1B, OTOG, MRPL19, STIL, CSDE1, GLT1D1, KLHDC2, DIP2B, NME2, LSP1, PKD1L3,
C5orf63, NAPG, COPG2, KBTBD3, TMT1A, SLX4, TFRC, DYNLT2B, HSCB, BRDT, SLC25A3, CDC5L, PSMC6, OPTN, MYPOP, C16orf90, RERE, SLC35B4, MMP19, LOC101928991, AQP9, SLC4A8, KLRG2, MAP1A, TAS2R46,
GPHN, MIMS1, PEBP4, PIH1D1, KATNBL1, PYGO2, GAS1, CYP26B1, ASPN, CD46, CCDC43, MEN1, MYB, HECTD2, PINX1, ZBTB7A, TINAG, ATP5F1C, ITPR3, BCL2L12, TMEM140, COPS6, PPP2R3C, SLC4A3, RARA,
ADCY3, TMC4, ZNF513, LRRN4, TADA3, PEX11B, B4GALNT2, EPS8L3, CNIH1, GJA3, TEK, PSMD6, TAS2R1, CRAT, KCNA10, ATP5F1A, YWHAZ, AZIN2, KLC2, ATP6V1E1, SLC38A12, CAPN3, DENR, ZNF707, SLC12A7,
SPRYD3, SH3BP5L, TPRKB, ABCD4, OLFM4, LAMP1, TMEM43, HLCS, SEMA4C, PLG, C10orf71, NFAM1, SRARP, TBC1D23, CLHC1, ADCY7, TLR5, LYNX1, CENPP, MPP1, CXCR2, MRPL22, BRAT1, TNFRSF11B, PTPN18,
CRADD, MYC, ETV3, WDR74, CTSW, ATP2C2, ODF2L, LIN54, OSCP1, PSMD11, EEF2, MRPS2, PRSS45P, TULP4, CEP57, GABARAP, SNAP91, IL21, PRSS56, BPIFA3, CFAP298, LRRC34, SLC22A15, TSC22D4, PHKG1,
NFX1, NKIRAS2, ZNF502, WNT1, CYBC1, STAT2, MIF, LETMD1, DDR1, RAN, VSNL1, APOL6, SNF8, ATP9B, ME3, PARP1, TMEM50B, ZNF24, FECH, TBC1D9B, AARS1, RHOV, TMED4, SCARB1, KCNA2,
EFTUD2, PRLHR, MRFAP1, COL2A1, FBXO27, PRKN, PPIA, ANKRD33, FAM170B, PLCD1, SLC39A6, ASAH1, ARL4C, SZT2, PIKFYVE, PRRX2, S100A16, RXFP4, DEPDC7, KPNA1, TFAP2D, SLC28A1, VEGFB, CCDC110, CCDC185,
CRISPLD2, BPNT2, HS3ST1, TMEM114, SDHD, DHRS13, PPIP5K2, ZBTB18, LZIC, CCT8, RSRC1, C21orf91, PDPN, TEAD1, PIGX, UNC93A, TTC9, SIAH2, KLHL12, SLC35A5, PRSS42P, KANK1, ZW10, SLU7, MLXIPL,
KCNIP1, RIN2, HERC6, FOXD2, MSH6, INSL5, TARS1, TAAR2, IHO1, NUCB1, ACAD9, SIGLEC9, SLC38A1, CALU, TMUB2, ST3GAL3, YRDC, DMAC2L, APAF1, VCP, JAML, GPCPD1, C3, DAP3, ERAS,
ATRX, AANAT, MTHFD2, SPOCK2, CDH7, HELZ, ZBTB1, NPDC1, KLF7, KIFC2, ARID3A, CANT1, SRPRB, OSGEPL1, SCYL3, PLK1, PTRHD1, TCIM, DTX3, APP, F11, WNT8B, STAT1, MRPS12, KRT35,
CCDC83, MTMR3, SLC11A2, HARS1, PRELID3A, PCDHA12, ZNF358, HECTD1, SLC27A2, ADD2, BSND, EXO5, PAIP2, CEP164, SPATA20, MROH6, NTF4, ABCF2, E2F6, CLCN3, GMFB, PAPLN, LARP6, WDR31, SLC27A4,
TAF13, WNT2B, RPL13A, KDM5D, EFNA3, TCFL5, ARMCX5, SIPA1L2, TAT, HYPK, SLC39A9, JUN, PSMD4, HDLBP, TGFB3, GDI2, TMEM62, AIFM2, ESF1, TROAP, IRX2, EHMT1, SPRR1A, DMP1, LRRIQ4,
CER1, JUNB, GPBP1L1, FTO, METTL14, AHSG, TRMT11, ZNF251, VRTN, BMPR1B, CNDP1, CMPK2, PADI2, ETAA1, SPRR3, MTOR, H3C8, FES, SNX19, PWWP3B, CCNE2, MRPL39, TMEM250, CTLA4, ZNF275,
LOC101928220, LCMT2, CR1L, SIT1, FKTN, SURF1, BRI3, DTL, RASEF, RAD1, ADM, NDUFAF5, MRPS35, GPX5, DPYSL2, IRAK1, CALCB, MLLT11, PDK3, GREB1L, SELENOV, COQ3, CASP8, PREP, SLC9A8,
NEB, SLIRP, WDR81, WNT10B, ACTN2, DMBX1, HGH1, TTC29, NAXE, KRT23, HEMK2, MPHOSPH8, FJX1, PLA2G4D, GLB1L3, CLN8, ADCYAP1R1, CCER1, C2CD2, DUT, BRD8, NUDT15, RIC8A, TPD52L2, BBC3,
ERCC8, EIF3D, DNMT3B, CLINT1, ELAC2, UBE2Q2, PAX9, TREX1, TMEM139, COX4I1, PAX4, RND2, DOK4, GEMIN5, PLEKHB2, BPNT1, SMIM20, ST8SIA4, YARS1, KIAA2013, THY1, SYT13, HOXB6, MRAP2, TMCC2,
PRDX5, MED8, DLX5, ACOX2, ELOVL6, ABCC2, CTF1, PRSS21, VIP, SMURF1, FIMP1, CKAP2L, KDM2B, FAM221A, PBRM1, BABAM2, GBA1, FAM170A, CSK, ATF3, UTF1, P2RY10, S100A4, APLNR, BMP5,
MYO1F, USP15, MLXIP, HMX3, BEAN1, ESS2, PFN2, SNRPB2, NDUFS8, CASP8AP2, AGBL1, TGFBR2, NIPA2, KANSL2, MOS, TMEM97, FNBP1, TANGO6, CARHSP1, SLC5A1, CDC50A, SULT4A1, PLA2G10, LOC100505478, SYNRG,
USP25, CRPPA, REC8, CLCN2, PTPRT, CDR2, TLR7, SNURF, ZBTB21, SCNM1, COXFA4, NEK6, ERMARD, YWHAH, AIF1, FGF19, NIT1, SHH, HSF5, KCP, PREB, RBBP5, KPNB1, MED24, SPATA3,
OR52L1, BTF3L4, PPARG, CPN1, CRLF2, CMAS, G2E3, JAM2, ZBTB24, MIA2, JUND, EPB41L1, RND1, SLC9A6, MMP15, G0S2, CPN2, RBM38, HDHD3, GPER1, VDR, CENPF, EFR3B, CLSPN, ZNRD2,
PALB2, UGP2, VCPIP1, B4GALT6, CXCL16, TEX55, ETNK1, ZNF408, DIP2A, MGME1, FRMPD1, UBA3, ADAMTS14, TTC1, RPS16, ULK1, EAF1, SIGMAR1, SLC16A6, OOSP2, IQSEC1, GAB1, CIMAP1A, VTA1, RIN3,
RCC1L, HPN, UROD, ASB11, TBX10, ATP6V1H, USP5, SEPTIN14, TRAF7, MGMT, SLC5A6, RCL1, MTBP, COMMD9, USP14, DDI2, FCAMR, EVX1, MMEL1, TIE1, CMTM3, RNF168, ZNF48, MAP3K20, MARCHF10,
TIMM22, RAB11FIP5, MMRN2, ANLN, DNAI7, TMED5, PEX11A, EIF5B, OAS1, MSH5, C16orf86, PCYT1B, BDP1, SNAI3, SNAPIN, SDR16C5, PRDM2, APC2, GPX7, NPVF, STAT3, ADGRF1, RARRES1, ZBTB35, WDR70,
BPIFB1, KLHL24, RAP1GDS1, SCAND1, CDK5RAP1, TLR1, APBB1, NFE2L2, LRRC8C, EPGN, UVRAG, SRGAP3, STK11, STX19, SUPT3H, DENND2C, METTL24, KLHL15, SUMO1, PIGK, TTLL12, SLC2A3, NEK9, TMEM59L, FAM151B,
BHMT2, TNFRSF21, AKTIP, PHKG2, AIRE, TMF1, CEACAM20, BBS7, TRIM25, SLC25A5, GGT6, IKBKB, GPR108, ACRBP, SNPH, PMP22, CNTN2, HMGXB3, TRMT10A, PTDSS1, SPATA7, C6orf118, GATM, HSF4, ABHD14A,
HINT3, MBD3L1, UIMC1, ATG4B, GOT1, DMWD, CDS2, GALNT1, PTGDR2, FOLR2, BORCS8, CLDN11, UBXN11, PSMB7, SOD1, DRAXIN, HLX, RWDD3, KLK6, SLC38A4, RAD17, TYW2, IL21R, SEC31A, TFAP2A,
RUSF1, SAMHD1, SGCG, SEC16B, BRSK1, ARHGAP44, ENTR1, NRCAM, IFT54, REEP5, SHQ1, PDGFD, TBX21, C12orf71, PPP2R2C, HORMAD1, ZSWIM9, HOXC4, ADRM1, CREB3L1, CHM, RTL8C, ZNF319, KCNJ8, UBE2O,
FRMD4B, MATCAP2, KXD1, KAT5, DEXI, RNASEH2B, GPRIN2, TTC34, SPDYA, BCL7B, R3HDML, LMOD3, REG3G, MRE11, AKT1S1, KCNA1, RGSL1, NR1H3, CEP170B, BRICD5, NUS1, FAM168B, CD80, CEP162, ERVFRD-1,
RER1, MEA1, INSIG1, MOG, ANO9, COPS5, DENND5A, HDDC3, MMAA, MRPL51, MSX2, MOB4, RRP12, FOXI2, PLBD2, GATA6, MC3R, NDUFAF2, SFRP2, BECN1, ATXN7L3, EIF2S2, CBX2, TLE6, HMGCLL1,
FAM216B, ENOX2, LOC100132146, KCNA3, SLC7A1, RTL8B, CCNA1, MED18, TAF1D, TLR2, MOSPD3, GTF2H4, SPESP1, MATN3, SNAPC4, ZMPSTE24, ADCY10, MBD3, ANKRD61, C1QL4, DPP9, EEA1, TGM5, FZD8, MBP,
ABCA7, ASB5, WNT8A, ZFP41, TESK1, PSKH1, MR1, MRPL4, DDIT4, C2CD3, LGALS1, FAM174A, DHX37, GALNT15, MCPH1, TSLIG1, SH2D1B, ABTB2, RASSF7, SEC24A, CBY2, TCF19, PIRT, TAF1B, APOA5,
ENTPD1, STX11, FKBP14, LRRC49, TCEAL6, ETV6, DND1, NOD2, LAMTOR2, CCDC174, SLC28A2, NAALADL1, TSHB, FUT4, CENPL, CASKIN2, EMILIN2, SDR39U1, BTC, LPCAT4, TTC39B, RUBCNL, PPM1K, MDK, NFATC2IP,
TCEANC2, ABHD11, UNC119, DESI2, GATAD1, WWTR1, HECW1, MS4A6A, NDUFV2, SMIM23, VPS35L, CPTP, TOP2A, DLX3, NSG1, DDAH2, SFRP1, STAB2, GFI1B, GNG3, RBP2, WEE2, LIMS1, ZNF326, CLEC14A,
ZFTRAF1, PFKFB1, IL15RA, CYP4A11, MIP, RGS19, UTP14A, NOL3, SETBP1, NFIC, GPR157, TFEC, JAG2, ZNF750, PLAAT3, PRR14L, TUBB4A, KIN, FAM90A1, SLC41A1, STARD9, TGIF2LX, CADPS, SCG3, RANBP1,
PLD1, MOB3B, DPM3, MCTS1, GALNT12, FXR1, HAO1, HACD1, SACK1H, SRXN1, SLC22A23, CDCA4, LMX1A, TUBB1, SLC18A3, UQCRHL, BIN3, GPATCH2L, EIF3F, RNF223, THAP1, MEPE, ANO10, IL12RB1, AOX1,
GNAS, CYP2E1, B3GALT5, TMPRSS5, SIX1, GPN3, PTK7, BORA, NRG4, LILRB3, NFXL1, SFR1, PKIG, CMTM2, NUAK1, GGN, CDK5, LCN10, CCKAR, MCM6, HOXA9, ADORA3, PLD5, LCP2, STX12,
CFAP221, RBM6, NCCRP1, CAPNS1, NFKBIE, CAMSAP3, NDUFAF1, FXYD3, TAF12, FAM209B, TTC39A, TBX15, AGTR1, POLR3A, TULP1, KIF13A, GLYAT, MBD4, GPAT4, SLC3A2, SLC16A10, STN1, SLC25A12, SH2D4B, SLC39A14,
GSDMD, LRP3, RBM11, METTL26, IPO4, BCAN, LRRC52, PTPN22, BMPR2, SAXO1, PHOSPHO1, NOL7, TAP1, KMT5A, PRKAA1, MTF1, A4GALT, FGB, ITGAX, COL11A1, RWDD4, ARHGEF10, CCP110, TCAF2, NR4A2,
WDR5B, PAPOLA, HADHA, PLK3, ITFG2, FASTKD2, LAMA1, WARS1, TMCO5A, SRP54, DKK4, SLC6A16, KCTD15, BACH2, MYORG, SLC6A14, FAM120B, MCM5, SAMD10, AKNA, KAT8, FEZ1, NACC1, DNLZ, SLC10A5,
GYG1, ENTREP1, RACK1, HMGCS2, HSPB6, MAD1L1, HSP90AB1, ZNF786, THADA, LY6G6C, MCM3AP, CYP1B1, PELO, COLEC12, AGAP1, TRPV1, PPP2R1B, ANKRD46, ATP6AP1, SRP72, HDAC3, HELT, BRCA2, HDAC2, SASS6,
RNF208, IDNK, ADCY9, EVA1A, RIPPLY3, PLAA, MGAM, ACYP2, STMN3, UCK1, TMEM209, KIF26B, TYW3, PDLIM2, HUS1, BTD, SMIM12, ABT1, WASHC1, PRR32, MTMR4, TLR8, NR1D1, LRRC15, UROS,
CAVIN2, EIF4EBP3, DTX1, MAP4K5, ABHD10, MPO, DCN, STARD4, PPP1R14D, BRWD1, TGFB1I1, KRT12, GPX2, TJP3, CNGB3, HOXC6, TMEM238, GJB1, UBD, SEPHS1, NAE1, DPF2, TPI1, OR56A4, GNE,
LIN9, BMAL2, PRDM10, GRIPAP1, TSPAN17, REM1, TLCD3A, ZNF174, TAS2R38, PRPSAP2, CDKL4, RHBDF1, SCNN1G, AHNAK2, FNDC4, RGR, ADHFE1, ANKLE1, NAIF1, IL10RA, SETD5, IL20RA, TTLL10, PATL2, VEPH1,
FRS3, NMRAL1, CXCL3, DMRTA1, RSAD2, ELF4, NOC3L, CCDC66, SOX10, KLC1, ZNF592, ADSS2, FBXL5, DENND3, C1orf53, TSC22D1, CBX8, TEX28, EDEM1, UBE2G2, VANGL2, NUFIP1, PNLIPRP1, TM6SF1, OLIG3,
ABCB8, HERC4, PRDM5, PANK4, DBT, RAI1, QKI, FOXI1, GLRX3, ROMO1, LMF1, MAEA, DSTYK, MRPL32, TASL, WWC2, C8orf33, TBC1D5, TRIOBP, RBFA, OAZ2, SPNS3, KLHL25, BPIFA1, TRIM56,
ANGPTL6, YJU2B, KAZALD1, RPS6KA6, CCNT2, PLXNB3, OR8H1, PI15, TRAPPC1, ATP5MC1, PRAM1, PSIP1, MYBBP1A, ASB2, THOP1, AEN, SLC7A13, LMO2, KHSRP, FOSL1, KMT2A, ATOSB, ALG5, PRPH2, HOXC11,
JSRP1, ITPRIPL1, MORC3, PPP6R3, TXNDC8, CMTM4, STRC, LSAMP, ZMIZ1, PTPN9, ZNF579, MOAP1, COIL, AWAT1, C2orf42, PPM1G, MPZL3, ZBP1, ALDH1L1, YIPF6, TMEM160, MYOT, BICDL1, MDGA1, KIRREL2,
SPACA4, KLHL14, PTPRU, SLC20A1, GPSM3, DBNL, GIN1, SHROOM4, UBALD1, PAK2, SEZ6L2, RGS6, C1QBP, PGF, DRC10, TIMM23, CRYAB, WFIKKN1, DNAJB12, GNAT3, LDLR, KAT7, PCDHGB1, SPARCL1, OARD1,
PPP1R7, MBNL3, BMAL1, UFC1, VSIG10L, CPAP, RAMP2, BEX3, HES7, KRT32, RBM19, SLC35B2, KCNC3, FASN, RCBTB2, DCAF8, DNAJC5G, FBXW2, LANCL1, HSPB1, HCN3, SLC23A3, AUH, PFN1, ERI2,
GREB1, CPLX1, RPS11, DPYD, CARMIL2, ATP8B2, GFUS, IFT70B, CDCP2, PROX2, WDR89, BEND3, PRKD2, SEC23IP, UPF3A, NUDT18, AMFR, KRT4, DOCK8, FADS3, NPC1L1, PSMC3, SERPINA3, VPS41, SLC7A6,
OLFM2, COL20A1, RNF34, TSSC4

Low expression (310):
MB21D2, H2BC17, CDC42SE1, NAGPA, KDM3A, MTO1, KRT5, ARHGEF5, RNASE1, SYT17, INHA, SMARCD1, RBM45, GNL2, GIMAP6, SRSF10, KLHL28, LPL, FAM220A, BTBD6, COMMD3, TRAM1L1, RPL22, EFNA1, MED29,
TRIM6, LRPAP1, VPS45, SDHAF2, DERL2, SLITRK5, NOP2, MTARC1, ERLEC1, SPATS2, FKBP1A, ABRAXAS1, ITPRIPL2, MED25, ST14, SLC35G6, HOOK1, KLK10, SETD3, ARSB, TTC23L, SPIRE1, ACAD8, JPH2, AGXT,
KCTD11, RNF141, CHD3, SLC25A23, SDHC, PPP6R1, MAK16, DHRS7B, EPB41L2, SSC5D, LRP1, STAT6, C7, MYADML2, H2AC25, CTU1, ATAD1, HM13, GDPD4, EPHA10, VPS8, RRP7A, ADIPOQ, INO80, GAMT,
WDR83, NME7, TAB3, MACROH2A1, ATF7IP, SUSD1, MOXD1, ARMCX6, MAU2, CNOT7, RIMBP2, PDS5B, ATN1, SHTN1, EXOSC10, CES3, CLPS, MAST3, ZNF250, VAMP7, GPX8, USP4, CBX7, LZTR1, TRIM45,
CHRAC1, ATG13, PSMD14, MTA1, MIF4GD, FLCN, WHR1, PPAT, LRP6, CD37, PRRT4, ST18, CXCL12, TOGARAM2, METTL16, ADGRA2, CCDC89, ZNF706, TMEM132A, APH1B, SMAP1, RGS12, PCDHGA8, IGFBP4, MICOS13,
SSRP1, NUP107, ELMO2, NDUFAF3, ALAS1, DDX41, DDO, AGPAT5, LDB2, GRIN2C, TMEM47, SACK1C, RAC1, NOS2, SPTLC1, LTBP4, TSNAX, ESAM, TACC3, EFHB, SUMO2, PUM2, GRK6, FLAD1, NPEPPS,
SULF2, SNRNP70, ARID4A, CABP5, MMS19, APOH, PABPN1, PLEKHG6, EXT2, RPE, KCTD12, MEGF6, EDNRA, EP400, ZFAND6, HNRNPL, DCLRE1A, CNOT9, AKAP1, C3orf70, DNAJC4, PDE4DIP, BCL7A, CILK1, RBM10,
PRPF6, CHPF2, PSD3, SPATA2, ST8SIA6, MAFF, JAZF1, PPIL4, PCNX1, BPIFB4, EMX2, CDC23, RSPH14, SYDE2, SLC46A3, ANAPC5, NUDT3, KDELR1, TEX56P, ARIH2, LUC7L3, TMEM164, ZNF644, EEF1G, LGR6,
PRDM16, PPARGC1A, SLC26A11, RPP25L, CNFN, MTMR1, METTL25B, ADCY8, APPL2, CTSF, VPS53, SLC16A13, PXDN, RNASE11, IQCE, F3, CDK17, KCNN4, TMEM222, PDZRN4, NAGLU, SYBU, P4HB, REEP3, B3GAT1,
PCDHGB3, NR4A3, PLAGL1, ROM1, NAB1, SPEF1, MFAP3, ARG2, CLDN19, HNRNPDL, SLMAP, MAF1, MXD4, ANKRD42, PIK3R1, PCED1B, CAVIN3, RBM17, COMMD7, SETX, SH3RF2, ALDH6A1, SFSWAP, MAT2B, ASGR2,
BAZ1B, CPOX, PPP1R26, CDK5R2, CLTRN, AVEN, IL38, TM4SF5, UBL7, SIX3, CSF3R, RTN4, SORCS3, H2BC4, ALDH4A1, NGF, ABCA8, REEP2, DSN1, ATP6V1F, FUBP1, KCNJ9, ZNF365, NHLH2, EFNB1,
CDT1, OLFML3, HACL2, C1orf54, PCDHGC3, ACADVL, CCDC125, HCFC2, GPC3, SLC6A3, BBS9, ACKR5, PPA2, RPS3, PSD2, TYROBP, ANKRD23, RAPH1, ATP6V0D1, H4C16, ALCAM, ARK2N, TMEM100, ORMDL3, CLP1,
PLEKHG5, BLNK, NWD1, HNRNPLL, ZFP57, SDC2, FAM20B, CLCA1, CYBB, USP24

Set: r10 part of basolateral reticular formation
